Rubella virus strain M33: curated Gene Ontology annotations
Source: UniProt-GOA
Evidence codes: EXP inferred from experiment; IPI physical interaction

host cell cytoplasm (cellular component, GO:0030430)
- Q86500 (Non-structural polyprotein p200): located in, EXP PMID:19539969; located in, EXP PMID:25056903
- P08563 (Structural polyprotein): located in, EXP PMID:25056903

host cell membrane (cellular component, GO:0033644)
- Q86500: located in, EXP PMID:19539969; located in, EXP PMID:25056903

host cell mitochondrion (cellular component, GO:0033650)
- P08563: located in, EXP PMID:10823864

5'-3' RNA polymerase activity (molecular function, GO:0034062)
- Q86500: enables, EXP PMID:11437666

protein binding (molecular function, GO:0005515)
- Q86500: enables, IPI with UniProtKB:P06400 PMID:9608663; enables, IPI with UniProtKB:Q96BM9 PMID:24955142
- P08563: enables, IPI with UniProtKB:Q07021 PMID:24955142; enables, IPI with UniProtKB:Q9Y6H1 PMID:24955142; enables, IPI with UniProtKB:P46091 PMID:24955142

ribonucleoside triphosphate phosphatase activity (molecular function, GO:0017111)
- Q86500: enables, EXP PMID:8599224
